# Craniopharyngioma

Organism: Homo sapiens
Source: Enrichr library Jensen DISEASES
Set type: genes associated with a disease
Resource: http://diseases.jensenlab.org/

Genes (13):
- INS (insulin)
- PRL (prolactin)
- POMC (proopiomelanocortin)
- CTNNB1 (catenin beta 1)
- PROP1 (PROP paired-like homeobox 1)
- AVP (arginine vasopressin)
- AASDHPPT (aminoadipate-semialdehyde dehydrogenase-phosphopantetheinyl transferase)
- TP53 (tumor protein p53)
- SCRT1 (scratch family transcriptional repressor 1)
- IGF1 (insulin like growth factor 1)
- DNAH12 (dynein axonemal heavy chain 12)
- MCM6 (minichromosome maintenance complex component 6)
- DNAH7 (dynein axonemal heavy chain 7)
